Disease: aplasia of lacrimal and salivary glands
Species: Mus musculus
Database: Alliance of Genome Resources disease annotations
Description: A syndrome characterized by irritable eyes, epiphora, xerostomia, variable aplasia or hypoplasia of the lacrimal, parotid, submandibular, and sublingual glands, and absence of the lacrimal puncta that has material basis in heterozygous mutation in the FGF10 gene on chromosome 5p12.
Identifier: DOID:0111549
Synonyms: ALSG; congenital absence of lacrimal puncta and salivary glands
Parent terms: is a autosomal dominant disease; is a salivary gland disease; is a lacrimal apparatus disease; is a syndrome
Evidence codes: IEA electronic annotation

Associated genes (1):
- Fgf10 (fibroblast growth factor 10): implicated via orthology, IEA based on FGF10 (Hsa)
